# extension of a leading process involved in cell motility in cerebral cortex radial glia guided migration

Organism: Bos taurus
Source: Gene Ontology annotations
Aspect: biological process
Evidence codes: IEA electronic annotation

The rearrangements of the microtubule cytoskeleton that result in the extension of a leading process, where this process is involved in the movement of cells along radial glial cells.

Genes annotated directly (1):
- SRGAP2 (SLIT-ROBO Rho GTPase activating protein 2): involved in, IEA

Identifier: GO:0021816
Parent terms: is a modulation of microtubule cytoskeleton involved in cerebral cortex radial glia guided migration; is a pseudopodium assembly
